IRX2 (iroquois homeobox 2)
Homo sapiens, TFLink, small- and large-scale evidence

Targets (210):
PFKM, ATP6V0B, MYO5B, FHIP2B, GRHL3, OCIAD1, TPM1, PTMA, IFRD1, ZNF780A, HSPG2, MGAT1, PTPA, MFSD6, DTX4, CLIC1, USP53, THRAP3, NBL1, UQCRC2, ANKRD13D, PLA2G6, HR, HNRNPA1, GOLIM4,
UBE2QL1, MMACHC, CIRBP, CTTNBP2, TARS1, TRIM69, UBC, ZNFX1, RAB5B, TNPO3, TBC1D10B, PEX11B, ANKRD24, DPH6, TCP11L2, SET, MYL11, PSMC2, FAM131C, ARPP19, UEVLD, TPR, CCNH, PIGK, SERF2,
PDP2, NR1H2, IKZF4, NEK8, CDIN1, MEIS1, ODR4, HMG20A, DGLUCY, MOV10, POP4, ABHD10, EMSY, APTX, HS2ST1, HNRNPL, DENND6B, MEPCE, JAML, PRMT5, NPAT, UCHL3, VPS41, HOXA3, RUBCN,
STARD5, TMEM248, OR5BS1, KRIT1, SCNN1B, TCHP, GATA6, SP8, DLG2, WSB2, CSPP1, BBX, IL20RB, COPS5, CCDC146, SHISA5, MRPL51, DGKA, RMI1, TMCC3, CHMP2B, RPS11, NUDT2, TARBP2, NCAPD2,
PDE4A, KLRG1, ZNF219, USP3, MPIG6B, XPC, PEAK1, HACL1, PCNX4, AHR, C1QA, C2CD3, NCDN, GORASP1, LEKR1, SEC22C, DLL3, ADPGK, NSD3, MIP, CDCA3, CBX5, GET3, COG4, ACTR2,
SUPT4H1, ATM, LSM5, PRKACA, KRT8, NPNT, PSORS1C1, CDC23, TLCD1, ZHX3, HNRNPK, DHX8, GPBP1L1, HSPA4, KIAA0319L, INO80, ANKIB1, SYCP3, ITGB8, FAM3D, SELENOF, EXTL2, HSP90AB1, PKM, AP5Z1,
RPL5, CDK9, ZCWPW1, CRACR2B, STAT6, GON4L, BRAP, DYRK2, SRP9, RUNDC3B, PSME3IP1, SH3BGRL3, CCDC163, CTDSPL2, NOL3, GLI1, NIPAL1, TMEM69, ANXA2, CNOT4, KLHDC4, KNL1, ZNF408, ZNF585B, CHIC2,
PROSER1, SLC38A1, MTERF1, GHDC, PRAG1, EFCAB5, FYTTD1, SF3B3, CEP83, HACD2, EAF1, FASTKD4, RPL41, DBF4B, AVL9, COX10, ZCCHC8, BTD, PGBD4, TRIM25, RNF44, SKAP2, USP5, MCOLN1, SCAMP5,
TRIM52, GFOD2, SLC31A1, CSTF3, ZFAND6, ZNF391, GDAP2, MBD6, DNAJC30, ANKFN1
